hemochromatosis
Caenorhabditis elegans, Alliance of Genome Resources disease annotations

A metal metabolism disorder characterized by the accumulation of iron in various organs of the body.

Identifier: DOID:2352
Synonyms: bronzed cirrhosis; bronze diabetes; Familial Hemochromatoses; Familial Hemochromatosis; Genetic Hemochromatoses; Genetic Hemochromatosis
Parent terms: is a metal metabolism disorder; is a Iron Overload
Child terms with annotated genes: hemochromatosis type 4 (2); hemochromatosis type 1 (1); hemochromatosis type 3 (2); hemochromatosis type 5 (2); hemochromatosis type 2 (1)
Evidence codes: IEA electronic annotation

Associated genes (3):
- gcp-2.2 (N-acetylated-alpha-linked acidic dipeptidase 2): implicated via orthology, IEA based on TFR2 (Hsa)
- drag-1 (Repulsive guidance molecule B homolog drag-1): implicated via orthology, IEA based on HJV (Hsa)
- gcp-2.1 (Glutamate carboxypeptidase 2 homolog): implicated via orthology, IEA based on TFR2 (Hsa)

Further genes annotated to more specific terms (5):
dbl-1 fpn-1.1 fpn-1.2 ftn-1 ftn-2
